# Bardet-Biedl syndrome 15

Organism: Mus musculus
Source: Alliance of Genome Resources disease annotations
Evidence codes: IEA electronic annotation

A Bardet-Biedl syndrome that has material basis in homozygous mutation in the WDPCP gene on chromosome 2p15.

Associated genes (1):
- Wdpcp (WD repeat containing planar cell polarity effector): implicated via orthology, IEA based on WDPCP (Hsa)

Identifier: DOID:0110137
Synonyms: BBS15
Parent terms: is a Bardet-Biedl syndrome
